Set: Increased Lung Compliance MP:0010895
Species: Mus musculus
Database: Enrichr library MGI Mammalian Phenotype Level 4 2024
Set type: genes associated with a phenotype
Resource: http://www.informatics.jax.org/

Genes (23):
- Ap4e1 (adaptor-related protein complex AP-4, epsilon 1)
- Itgb6 (integrin beta 6)
- Btbd7 (BTB domain containing 7)
- Mfap4 (microfibrillar-associated protein 4)
- Hycc1 (hyccin PI4KA lipid kinase complex subunit 1)
- Fut8 (fucosyltransferase 8)
- Kl (klotho)
- Prkab1 (protein kinase, AMP-activated, beta 1 non-catalytic subunit)
- Dcaf8 (DDB1 and CUL4 associated factor 8)
- Rab38 (RAB38, member RAS oncogene family)
- Cftr (CF transmembrane conductance regulator)
- Sftpa1 (surfactant associated protein A1)
- Fat3 (FAT atypical cadherin 3)
- Atp7a (ATPase, copper transporting, alpha polypeptide)
- Tlr4 (toll-like receptor 4)
- Gnl2 (guanine nucleotide binding protein nucleolar 2)
- Smpd3 (sphingomyelin phosphodiesterase 3, neutral)
- Ltbp4 (latent transforming growth factor beta binding protein 4)
- Apoe (apolipoprotein E)
- Fstl1 (follistatin-like 1)
- Pald1 (phosphatase domain containing, paladin 1)
- Fbn1 (fibrillin 1)
- Selenon (selenoprotein N)
